Organism: Caenorhabditis elegans
Source: WormEnrichr library Coexpression Predicted GO Biological Process 2018
Set type: genes predicted for the term from their co-expression with genes already linked to it

Genes (152):
aagr-1, aagr-2, abhd-3.1, abhd-3.2, AC3.5, ace-2, acl-7, acly-1, acox-1.4, acs-1, adt-2, aldo-1, alp-1, apy-1, aqp-7, asg-2, asp-2, asp-3, asp-4, asp-5, B0303.11, bas-1, bcat-1, bckd-1B, C01B10.3,
C14H10.3, camt-1, catp-7, cbl-1, cept-1, clp-7, col-42, copb-1, copg-1, cpl-1, cpna-1, cpr-5, csq-1, cyp-33C9, cyp-34A8, daf-22, dhcr-24, eat-6, ech-5, ech-7, eelo-2, elo-2, F09E5.3, F26A3.4, F35C8.5,
F35F10.1, F56F10.1, fat-2, fat-6, fbp-1, fce-1, fshr-1, fum-1, gas-1, gba-1, gcp-2.1, glna-1, gob-1, got-1.2, got-2.2, gpd-2, gpd-3, gsnl-1, gsy-1, gta-1, haao-1, hacl-1, haf-4, haf-9, hpd-1,
hphd-1, hxk-2, inx-16, K02F3.2, K07E3.4, K12H4.7, kat-1, kcc-1, kcc-2, kin-1, klf-1, kynu-1, ldp-1, let-754, lev-11, ltah-1.2, mca-3, mdh-1, men-1, mlc-1, mlc-2, mxl-3, ncr-1, nduf-9, nep-2,
nhr-80, nhx-8, nkb-1, nkb-3, nspg-6, nuo-5, oatr-1, pah-1, pck-2, pcp-1, pde-4, pde-6, pgm-1, pgp-3, pmt-1, pmt-2, pod-2, prdh-1, prk-1, R07E3.1, R08F11.1, rack-1, rhr-1, rps-4, sec-23,
slo-2, smp-2, snf-3, spl-1, spl-3, sptl-1, srdh-1, srp-6, strt-10, T04A8.7, T25B9.9, tax-6, tdo-2, tmem-135, tnt-2, tpi-1, trak-1, unc-27, vha-16, vha-5, vha-6, wars-1, Y41D4A.4, Y70G10A.3, Y7A5A.1,
Y92H12A.2, zipt-2.1

Gene list: glucose metabolic process (GO:0006006)
